Organism: Rattus norvegicus
Source: Gene Ontology annotations
Aspect: molecular function
Evidence codes: IBA biological aspect of ancestor; IEA electronic annotation; ISO sequence orthology; ISS sequence or structural similarity

Genes annotated directly (6):
- Sema6a: enables, IEA; ISO
- Sh3bp1 (SH3-domain binding protein 1): enables, ISO
- Sema5a: enables, IEA; ISS; IBA; ISO
- Trem2: enables, ISO
- Sema4c: enables, IEA
- Rit2 (Ras-like without CAAX 2): enables, IEA; ISO

Genes annotated directly: enables, IEA; IBA (10):
Sema3b, Sema3d, Sema3f, Sema3g, Sema4a, Sema4b, Sema4f, Sema4g, Sema5b, Sema7a

Genes annotated directly: enables, IEA; IBA; ISO (7):
- Sema4d
- Sema6d
- Sema6b
- Sema3e
- Sema6c
- Sema3c
- Sema3a

GO term: semaphorin receptor binding
Binding to a semaphorin receptor.
Identifier: GO:0030215
Parent terms: is a signaling receptor binding
